Organism: Homo sapiens
Source: DisGeNET, all sources
Class: Disease or Syndrome; Congenital Abnormality

Score 0.3 or more (6):
VRK1, EXOSC3, RARS2, EXOSC9, EXOSC8, TSEN54

Score 0.1 to 0.3 (1):
CHMP1A

Score below 0.1, mostly text-mined (3):
AGTPBP1 KIF26B ASXL3

Disease: Pontocerebellar Hypoplasia Type 1
UMLS: C1843504
